Organism: Mus musculus
Source: Mouse Genome Informatics, Mammalian Phenotype annotations of single-gene genotypes

Genes whose perturbation gives this phenotype (1):
- Steap3 (STEAP family member 3): Steap3<tm1.1Atel>/Steap3<tm1.1Atel> PMID:18617898

Further genes annotated to more specific terms (14):
- Umod (uromodulin)
- Kcne1 (potassium voltage-gated channel, Isk-related subfamily, member 1)
- Vamp8 (vesicle-associated membrane protein 8)
- Aqp1 (aquaporin 1)
- Cln3 (CLN3 lysosomal/endosomal transmembrane protein, battenin)
- Slc2a2 (solute carrier family 2 (facilitated glucose transporter), member 2)
- Rln1 (relaxin 1)
- Trpv1 (transient receptor potential cation channel, subfamily V, member 1)
- Atp6v0a4 (ATPase, H+ transporting, lysosomal V0 subunit A4)
- Aqp3 (aquaporin 3)
- Trpv4 (transient receptor potential cation channel, subfamily V, member 4)
- Pla2g4a (phospholipase A2, group IVA (cytosolic, calcium-dependent))
- Aqp2 (aquaporin 2)
- Slc4a1 (solute carrier family 4 (anion exchanger), member 1)

Phenotype: abnormal blood osmolality
anomaly in the concentration of ions in the blood or blood fractions compared to the normal state, sometimes reported as increased or decreased osmotic fragility
Identifier: MP:0008996
Parent terms: is a abnormal blood homeostasis
Child terms with annotated genes: increased blood osmolality (14); decreased blood osmolality (1)
